Gene set: interneuron migration from the subpallium to the cortex
Species: Homo sapiens
Database: Harmonizome dataset GO Biological Process Annotations
Description: The directed movement of interneurons from the subpallium to the cortex during forebrain development. (Gene Ontology, GO_0021830)
Link: http://amigo.geneontology.org/amigo/term/GO:0021830
Set type: biological process
Association: gene-biological process associations from curated gene annotations
Measurement: association by literature curation

Genes (7):
ARL13B, CNTN2, LHX6, FEZF2, DRD2, DRD1, ARX
